Organism: Homo sapiens
Source: Human Phenotype Ontology gene annotations

Genes with this phenotype in their diseases (4):
- COL11A2 (collagen type XI alpha 2 chain): Autosomal recessive otospondylomegaepiphyseal dysplasia (ORPHA:1427, frequent)
- COL2A1 (collagen type II alpha 1 chain): Kniest dysplasia (ORPHA:485, occasional); Kniest dysplasia (OMIM:156550, 1/1)
- SLC26A2 (solute carrier family 26 member 2): Atelosteogenesis type II (ORPHA:56304, frequent); atelosteogenesis type II (OMIM:256050)
- TRPV4 (transient receptor potential cation channel subfamily V member 4): metatropic dysplasia (OMIM:156530, 22/22)

Genes in whose patients this phenotype was looked for and not seen (1):
- TRPV4 : spondylometaphyseal dysplasia, Kozlowski type (OMIM:184252, 0/6)

Phenotype: Dumbbell-shaped femur
The femur is shortened and displays flaring (widening) of the metaphyses.
Identifier: HP:0006375
Synonyms: Dumbbell-shaped thighbone
Parent terms: is a Dumbbell-shaped long bone; is a Abnormal femur morphology
